Organism: Xenopus tropicalis
Source: Alliance of Genome Resources disease annotations
Evidence codes: IEA electronic annotation

Associated genes (5):
- esco1 (establishment of sister chromatid cohesion N-acetyltransferase 1): implicated via orthology, IEA based on ECO1 (Sce)
- rad21 (RAD21 cohesin complex component): implicated via orthology, IEA based on MCD1 (Sce)
- sec23a (Sec23 homolog A, COPII coat complex component): implicated via orthology, IEA based on SEC23 (Sce)
- sec23b (Sec23 homolog B, COPII coat complex component): implicated via orthology, IEA based on SEC23 (Sce)
- esco2 (establishment of sister chromatid cohesion N-acetyltransferase 2): implicated via orthology, IEA based on ECO1 (Sce), ESCO2 (Hsa), esco2 (Dre)

Disease: Roberts syndrome
A syndrome characterized by tetraphocomelia, craniofacial anomalies, growth retardation, intellectual disability, and cardiac and renal abnormalities that has material basis in homozygous or compound heterozygous mutation in the ESCO2 gene on chromosome 8p21.1.
Identifier: DOID:5325
Synonyms: Appelt-Gerken-Lenz syndrome; hypomelia hypotrichosis facial hemangioma syndrome; long bone deficiencies associated with cleft lip-palate; pseudothalidomide syndrome; RBS; Roberts-SC phocomelia syndrome
Parent terms: is a autosomal recessive disease; is a syndrome; is a Ectromelia; is a Hypertelorism; is a Craniofacial Abnormalities
